Organism: Mus musculus
Source: Enrichr library Allen Brain Atlas
Set type: genes expressed above or below the brain average in a brain structure
Resource: http://www.brain-map.org/

Up-regulated or higher (301):
Sarm1, Tigd4, Rab7b, Cyp7a1, P2ry2, GZMH, Tlr8, Apobr, Bpifb1, Hspb2, Atic, Ttc9c, Hars1, Ldlr, Pacrg, Ankrd29, Sla2, Stat3, Muc6, Tmem143, Hoxc11, Mcam, Scn9a, Crebl2, Rpp30,
Tmem86b, Dcaf10, Aktip, Ano4, SERPINA3, Mecom, Wnt4, Pip, Krt13, Kcnk9, Lrrc14, Insc, Ano10, Clpb, H1f3, Spp1, Tbc1d2b, Wnt8b, Mppe1, Surf2, Hao1, Dtd1, Adam9, Tmem62, Ocm,
Gsdmd, Mrpl47, Dmrt3, Klhdc7a, Gsdme, Bckdk, Xk, Dock11, Cisd2, N4bp2, Glrx3, Gsr, Slc45a3, Acadm, Trim72, Adam19, Pappa, Htra1, Pam16, Pfdn1, Bcl2l13, Trim42, Tmigd1, Ppp2r2b, Gfus,
Slc18a1, Fgf18, Slc10a4, Tcirg1, Vav1, Ubr1, Tubb4a, Sap30l, Acbd3, Ufc1, Mmp9, Slco2b1, Mto1, Cd69, C2cd2, Dis3, Slc4a8, Zc3hc1, Tonsl, Cdkn2d, ERVFRD-1, Ankrd49, Pmp22, Pfkfb2, Esyt1,
Or4c3, Tyw1, Ankrd35, Kcnj1, OR4C45, Metap1, Sv2c, Coq7, Parp16, Ddx59, Klk7, Chpf, Hspb1, Nod1, Upf2, Scaper, Pwwp3b, Col14a1, Stk32a, TP53BP2, Shisal2b, Trip4, Abraxas2, Tgfb1i1, Rinl,
Alkbh4, Kif5b, Plxna3, Tatdn1, Pdgfd, TAS2R60, P2rx5, Cd55, Cdc25c, Zdhhc12, Itpr3, Fstl1, Ublcp1, TPD52L3, SLC22A24, Anxa2, Pard6g, Mrpl39, Gstm3, Allc, Mvk, C1ql4, Phox2b, Slc5a7, Syt15,
Iars2, Hemgn, Spdya, Cd151, Popdc3, Mrgprf, Bcl2, Kif12, Sftpc, Cast, Mlana, Peli3, Adra2b, Nup54, Vwa5a, Klhl15, Klrd1, Plau, Adamtsl4, Ehhadh, Yipf2, Col9a1, Or8d4, Ptcd2, Top3a,
Mfsd6l, Rfk, Rel, Plg, Vipr2, Gins4, Axin1, Slc38a4, Enpp4, Rnd3, Syncrip, Slc17a3, Gpc2, Lgals8, Sync, Utf1, Atp5pf, Senp5, Crbn, Ifngr1, Kcnj14, Spr, Plce1, Prss37, Tmem87a,
Ms4a5, Stk31, Skp2, Pigh, Cep290, Ttbk2, Ttk, Abcc2, Yars1, Slbp, Ca1, Ube2r2, P2rx6, Casp14, Entpd3, Asb14, Lrrc27, Capn2, Lap3, Mtap, Wnt2b, Dipk1a, Samd3, Tbxas1, Layn, Agpat3,
Pstpip1, Cdca7, C10ORF10, Atox1, Calcb, Tyw2, Eral1, Gja3, Lipe, Zcwpw1, Pycr3, Lysmd1, Glb1l, Gcsh, Nsmaf, Tmem207, Tns1, Lrsam1, Slc18a3, S100b, Siah3, Spink5, Grin3b, Gphn, Acad11,
Crygb, Spsb2, Grk4, Capn1, Zdhhc21, Uts2, Hspb8, Ube2f, Lsm3, Commd9, Trex2, Smad6, Traf3, Glra4, Batf, Senp8, Tnfsf14, Fchsd2, Plac8, Dbh, Mrpl18, Golim4, Pigz, Il4, Chrna1,
Ghrh, Tmprss5, Galnt12, Pglyrp2, Clcn5, Nap1l4, Btbd2, Fkbp11, Ppl, Npas3, Gmpr, Gem, Ddx52, Exog, Blmh, Hmox1, Catsper2, Gjb1, C12ORF65, Tm2d1, Nmb, Lgals1, Orc5, Cdk2ap1, Scpep1

Down-regulated or lower (300):
Actl9, Acyp1, Adam18, Adamts8, Adsl, Agmo, Alas2, Alg3, Alx3, Aph1b, Aqp2, Aqp3, Arid5a, Arl4a, Astn1, Atf5, Atf7, B3galt2, Bahcc1, Bmp2, Btg2, C10ORF32, C16ORF96, C1ORF95, C2ORF50,
C3ar1, C6ORF141, C8ORF76, Calb1, Calcrl, Camk2a, Catsperg2, Ccdc82, Ccl24, Cdk5, Cebpa, Celf2, Cep57l1, Cfb, Cldn19, Cnfn, Cntln, Col22a1, Col8a2, Cpne2, Cpsf7, Cpxm2, Cwf19l1, Cxcl14, Cxcr1,
Cybb, CYP21A2, Cytip, Dcaf12l2, Dgcr8, Dlk2, Dmrtb1, Dntt, Dpy19l3, Drd1, Ebf1, Egfr, Enpp3, Epor, Eps8l2, Etv5, Fam110d, Fancb, Fcgr2b, Fer1l5, Fkbp10, Fos, Foxj2, Foxs1, Frmd6,
Frmpd2, Fxyd5, Fzd3, Gal3st3, Gbx1, Gcm2, Galt, Glce, Gldc, Gp9, Gpr146, Gpr15, Gpr20, Gpr26, Gpr3, Gpr35, Gprasp3, Grb7, Gsc2, H2ac15, Hacl2, Hes1, Hif3a, Hivep2, Hk3,
Hmg20a, Hpcal4, Hpdl, Hsd17b6, Ier3ip1, Ift38, Igfbp1, Igsf6, Il17ra, Il17re, Ilk, Itm2c, Iyd, Jag1, Jund, Kcne5, Kcnf1, Kcng3, Kctd12, Kdm6a, KIAA2018, KIAA2022, KIF4A, Klf4, Klk12,
Kmo, Krt15, Lama4, Lamp3, Lcn10, Lcn6, Leng8, Lif, Llgl2, Loxl2, Lpar5, Lrrc15, Lyplal1, Lzic, Map3k10, Map7d3, Mapk1ip1l, Marveld1, Med6, Meig1, Mettl22, Mettl8, Mgst1, Mmp14, Mov10,
Mpped2, Mpzl3, Mrpl14, Msl1, Naa35, Ncf2, Nckap1l, Necap2, Nedd4l, Nek8, Nemp2, Neto2, Nfkbil1, Nlrp9b, Nmu, Nos3, Nox4, Npas2, Npff, Nsl1, Nsmce4a, Olah, Opn3, Or10j5, Or52i2,
Or5i1, Or9q1, Osgep, Osr2, Otub2, Otud6a, Oxgr1, Pabpc4l, Pcdhga10, Pcdhga6, Pcdhga7, Pcdhgb6, Pck2, Pdx1, Pdxp, Pf4, Pibf1, Pkp4, Pla2g3, Plcxd3, Plekhg6, Plk2, Plk5, Pnliprp2, Ppp1r16a,
Pprc1, Prg2, Pkd1, Prr14, Prrc1, Prss33, Prss45, Ptk2, Rab21, Rfx4, Rgs12, Rhbg, Ripor2, Rln1, Rs1, Rtp2, Rxfp3, Safb, Sap30bp, Scarf1, Sdc3, Sdccag8, Sec61a1, Sema3g, Sergef,
Serpina7, Sipa1l1, Slc16a11, Slc17a4, Slc1a3, Slc22a6, Gda, Slc25a38, Slc26a1, Slc26a3, Slc2a13, Slc39a1, Slc47a1, Slc6a1, Slc6a16, Slc6a18, Smad2, Snx15, Snx33, Snx4, Spag8, Spam1, Spata4, Spmip8, Spns3,
Sstr1, St14, St6galnac5, Stxbp4, Suclg2, Susd5, Syt1, Syt5, Tac1, Tbc1d16, Thbs4, Tiam2, Tktl1, Tmem119, Tmem164, Tmem239, Tmem52, Tmem91, Tnrc6b, Tnrc6c, Tom1, Tom1l1, Trank1, Troap, Trpc7,
Txn2, Txndc12, Ucma, UGT2B7, Unc5c, Unc5d, Unk, Utp23, Vax1, Vegfa, Wdr38, Wfdc5, Ydjc, Zbtb8a, Zbtb8b, Zfp41, Zfp551, Zfp865, Zfpl1, Zic1, ZNF14, ZNF616, ZNF658, ZNF7, Zpld1

Gene list: intermediate stratum of r5Lim
